GO term: negative regulation of DNA-templated transcription
Species: Mus musculus
Database: Gene Ontology annotations
Description: Any process that stops, prevents, or reduces the frequency, rate or extent of cellular DNA-templated transcription.
Identifier: GO:0045892
Synonyms: down regulation of transcription, DNA-dependent; down-regulation of transcription, DNA-dependent; downregulation of transcription, DNA-dependent; negative regulation of cellular transcription, DNA-dependent; negative regulation of transcription, DNA-dependent; negative regulation of transcription, DNA-templated
Parent terms: is a regulation of DNA-templated transcription; is a negative regulation of RNA biosynthetic process
Regulates: negatively regulates DNA-templated transcription
Child terms with annotated genes: negative regulation of transcription by RNA polymerase II (1014); negative regulation of transcription by RNA polymerase I (10); negative regulation of transcription by RNA polymerase III (5); negative regulation of DNA-templated transcription, elongation (27); negative regulation of termination of DNA-templated transcription (3); negative regulation of lncRNA transcription (2); negative regulation of miRNA transcription (29); negative regulation of DNA-templated transcription initiation (9)
Aspect: biological process
Further genes annotated only to more specific terms: 719
Evidence codes: IBA biological aspect of ancestor; IDA direct assay; IEA electronic annotation; IGI genetic interaction; IMP mutant phenotype; IPI physical interaction; ISO sequence orthology; ISS sequence or structural similarity; NAS non-traceable author statement; RCA reviewed computational analysis; TAS traceable author statement

Genes annotated directly (291):
- Hey1 (hairy/enhancer-of-split related with YRPW motif 1): involved in, IMP PMID:16199874; ISO
- Clock: involved in, IDA PMID:24378737
- Snw1: acts upstream of or within, ISO PMID:15878163 | involved in, ISO
- Tle4: acts upstream of or within, IDA PMID:12050133 | involved in, IDA PMID:21317240
- Six3: acts upstream of or within, IDA PMID:12050133 | involved in, IDA PMID:11139622; ISO; IEA
- Cebpa: involved in, IDA PMID:11672531; ISO; IEA
- Ciart: involved in, IDA PMID:24385426; IDA PMID:24736997; IBA
- Pou5f1: acts upstream of or within, IDA PMID:1967980
- Zfp90: involved in, IDA PMID:21284946
- Foxk2: involved in, IDA PMID:25402684; IEA; ISO
- Ahrr: involved in, IDA PMID:19251700
- Sin3b: involved in, IDA PMID:7889570; IEA
- Bmal1: involved in, IDA PMID:24378737
- Hand2 (heart and neural crest derivatives expressed 2): acts upstream of or within, IDA PMID:19144722
- Cux2 (cut-like homeobox 2): acts upstream of or within, IDA PMID:15656993
- Hes5: involved in, IMP PMID:12208538; ISO
- Hdac2 (histone deacetylase 2): involved in, IDA PMID:18754010; NAS PMID:22560079; ISO
- Mta2: involved in, IDA PMID:20636338; NAS PMID:22560079
- Trps1: acts upstream of or within, IPI with Ctbp2 PMID:12444977 | involved in, IMP PMID:23133399; IEA
- Rbbp7: acts upstream of or within, IDA PMID:12376095 | involved in, NAS PMID:22560079
- Hes1: involved in, IMP PMID:12208538; ISO; IEA
- Ctnnb1: acts upstream of or within, IDA PMID:12551949; IMP (negatively regulates DNA-templated transcription; has input Sox9) PMID:15866163; IMP (negatively regulates DNA-templated transcription; has input Runx2) PMID:15866163 | involved in, IEA; ISO
- Tle5: acts upstream of or within, IDA PMID:12050133 | involved in, IEA; ISO
- Pdcd4: involved in, IEA; ISS; ISO
- Hhex: involved in, IDA PMID:10804173; ISO; IEA
- Zbtb20: involved in, IDA PMID:23776228
- Ptch1: involved in, IMP PMID:24548465
- Sbno2: involved in, IMP PMID:18025162; IBA; IEA; ISO
- Cops2 (COP9 signalosome subunit 2): acts upstream of or within, IDA PMID:15062575
- Riox1: involved in, IDA PMID:19927124
- Nkx6-2: involved in, IDA PMID:10931524
- Inpp5k: involved in, IDA (has input Avp; occurs in forebrain) PMID:21938401
- Zfpm2: involved in, TAS PMID:20299672; IEA; ISO
- Nostrin: acts upstream of or within, IDA PMID:16171775
- Uimc1: involved in, ISO; ISS PMID:12080054
- Rbbp4: involved in, NAS PMID:22560079
- Hdac9: acts upstream of or within, IDA PMID:11022042; IDA PMID:16260608 | involved in, TAS PMID:12711221; ISO
- Kdm5b: involved in, IDA PMID:21960634; IEA; ISO
- Snai1: involved in, IDA PMID:10655586; IDA PMID:12832491
- Sall2: involved in, IDA PMID:16707490
- Trim24: acts upstream of or within, IDA PMID:10562550; IDA PMID:18026104 | involved in, IBA
- Cited2: involved in, ISS; IEA; ISO; ISS PMID:9887100
- Wwp1 (WW domain containing E3 ubiquitin protein ligase 1): involved in, IDA PMID:11375995
- Cebpd: acts upstream of or within, IDA PMID:15175325
- Bhlhe41: involved in, IDA PMID:12397359; IDA PMID:24736997
- Ikzf1: acts upstream of or within, IDA PMID:15767674 | involved in, IDA PMID:18804520
- Zbtb7a: involved in, IMP PMID:15337766; IMP PMID:17495164; IEA; ISO
- Sap25: involved in, IMP PMID:16449650
- Mup1: involved in, IDA PMID:19258313
- Pthlh: acts upstream of or within, IDA PMID:17328886
- Smo: involved in, IMP PMID:24548465
- Ring1: acts upstream of or within, IDA PMID:9312051 | involved in, IBA; IEA; ISO
- Foxp2: acts upstream of or within, IDA PMID:11358962 | involved in, IEA; ISO
- Tbl1x: acts upstream of or within, IMP PMID:14980219
- Ncoa2: acts upstream of or within, IDA PMID:8643509
- Sim2: acts upstream of or within, IDA PMID:11782478
- Nfkbie: acts upstream of or within, RCA PMID:12819136
- Cbfa2t3: involved in, IEA; ISS; IBA; ISO
- Zic2: involved in, IDA PMID:11053430
- Suds3: acts upstream of or within, IDA PMID:15489224 | involved in, IDA PMID:11909966
- Cipc: involved in, IDA PMID:17310242; IEA; IBA
- Zfp111: acts upstream of or within, IDA PMID:25827285 | involved in, ISO
- Pura: acts upstream of or within, IDA PMID:15282343
- Glis2: involved in, IDA PMID:11741991
- Prdm6 (PR domain containing 6): acts upstream of or within, IDA PMID:16537907 | involved in, IEA
- Daxx: acts upstream of or within, IDA PMID:12529400 | involved in, ISS; IEA; ISO
- Id1: involved in, IDA PMID:19217292; IEA; ISO
- Suv39h1: involved in, IMP PMID:24413057; IEA; ISO
- Nr2c1: involved in, IDA PMID:8858600; IDA PMID:9071982; IDA PMID:9369481; IDA PMID:9774688
- Ikzf4: acts upstream of or within, IPI with Ctbp2 PMID:12444977
- Scx (scleraxis scleraxis bHLH transcription factor): involved in, IMP PMID:18802027
- Esrrb: involved in, IDA PMID:18957414
- Smarce1: involved in, IBA; ISO; IEA
- Nsd3: acts upstream of or within, IDA PMID:16682010 | involved in, IEA
- Gatad2a: involved in, NAS PMID:22560079; ISS; ISO
- Ctbp2: acts upstream of or within, IPI with PR:Q925H1 PMID:12444977; IPI with UniProtKB:O03267 PMID:12444977 | involved in, IDA PMID:18483224
- Rara: acts upstream of or within, IDA PMID:11641275 | involved in, IEA; ISO
- Chd8: involved in, IDA PMID:19151705; IBA; ISO; IEA
- Rb1: acts upstream of or within, IDA PMID:11331592 | involved in, IEA; ISO
- Patz1 (POZ (BTB) and AT hook containing zinc finger 1): acts upstream of or within, ISS PMID:10713105
- Phb2: involved in, IDA PMID:15140878; IEA; ISO
- Klf4: acts upstream of or within, IMP PMID:24129709 | involved in, NAS PMID:9422764; ISO; IEA; ISS PMID:9422764
- Lef1: acts upstream of or within, IDA PMID:12551949 | involved in, ISO
- Kcnip3: acts upstream of or within, TAS PMID:11161465
- Cbx3 (chromobox 3): acts upstream of or within, IDA PMID:10562550 | involved in, IEA; ISO
- Hmx1: involved in, IMP PMID:9628823; IBA; IEA; ISO
- Elk3: acts upstream of or within, IDA PMID:20304071 | involved in, IEA
- Nono: involved in, IDA PMID:22966205
- Runx2: involved in, IDA PMID:18804520; IEA; ISO
- Hdac5: acts upstream of or within, IDA PMID:16260608 | involved in, TAS PMID:12711221
- Cited1: involved in, ISS; ISO; IEA
- Mterf3: involved in, IMP PMID:17662942; IBA; IEA; ISO
- Map3k10: acts upstream of or within, IDA PMID:15062575 | involved in, ISO
- Smtnl1: involved in, IDA PMID:21771785
- Rreb1: acts upstream of or within, IDA (has input Mir143) PMID:21159816; IDA (has input Mir145a) PMID:21159816
- Nmnat1: involved in, IDA PMID:32822587
- Mxd4 (Max dimerization protein 4): acts upstream of or within, IGI with Max PMID:8521822; IGI with Myc PMID:8521822
- Id2: involved in, IDA PMID:19217292; IDA PMID:19362560; IDA PMID:20861012; IEA; 1 more
- Hivep1: acts upstream of or within, IDA PMID:15778499 | involved in, IEA
- Capn3: involved in, IDA (has input Myod1) PMID:20139084
- Alx1 (ALX homeobox 1): involved in, IBA; ISO
- Mxd3: acts upstream of or within, IGI with Max PMID:8521822; IGI with Myc PMID:8521822
- Sall1: involved in, IDA PMID:16707490; IMP PMID:18470945; ISO
- Cry2: involved in, IDA PMID:12738229; IDA PMID:14645221; IDA PMID:17310242; IDA PMID:19605937; 8 more
- Zeb1: involved in, IDA PMID:20346398; ISS; IEA; ISO
- Fcor: involved in, IDA PMID:22510882
- Pa2g4: acts upstream of or within, ISO PMID:15073182
- Sox8: acts upstream of or within, IDA PMID:12782625 | involved in, IMP PMID:21212101
- Npas1: involved in, IDA PMID:27782878
- Sirt6: involved in, IMP PMID:20141841
- Purb: acts upstream of or within, IDA PMID:15282343
- Mdm4: involved in, IBA; IEA; ISO
- Zfp541: involved in, IMP PMID:35320728; IBA
- Msx1 (msh homeobox 1): acts upstream of or within, IDA PMID:15192231
- Spi1: involved in, IMP (happens during pro-T cell differentiation) PMID:29924977; IMP (happens during pro-T cell differentiation) PMID:30171019; IMP (occurs in myeloid dendritic cell; has input Ccr7; happens during transforming growth factor beta receptor signaling pathway) PMID:31314592; ISO; 1 more
- Atf3: acts upstream of or within, IDA PMID:11916968
- Zfp706: involved in, IMP PMID:24412312
- Magel2: involved in, IDA PMID:22208286
- Irf1: involved in, IDA PMID:18641303; IEA; ISO
- Cirsr: acts upstream of or within, ISO PMID:11591653 | involved in, IBA; IEA; ISO
- L3mbtl3: involved in, IBA; ISO
- Foxk1: involved in, IDA PMID:9271401; IEA; ISO
- Gli3: acts upstream of or within, IDA PMID:12435627 | involved in, IMP PMID:17400206; IMP PMID:24548465; IEA; ISO
- Zbtb16: acts upstream of or within, ISO | involved in, ISO
- Ddit3: involved in, IMP PMID:19752026; IDA PMID:22242125; IEA; ISO
- Rsl1: acts upstream of or within, IDA PMID:14563677
- Sox6 (SRY (sex determining region Y)-box 6): acts upstream of or within, IMP (occurs in erythroid progenitor cell; occurs in liver) PMID:16462943; IDA PMID:17084361
- Sap18: involved in, IEA; IBA
- A430033K04Rik (RIKEN cDNA A430033K04 gene): acts upstream of or within, IDA PMID:25827285
- Vgll4: involved in, IDA PMID:15140898; IBA
- Zc3h8: involved in, IMP PMID:12077251; IEA; ISS; ISO
- Hey2: involved in, IDA PMID:15485867; IMP PMID:16199874; IEA; ISO
- Nr1d1: involved in, IMP PMID:18227153; IMP PMID:18565334; IMP PMID:19721697; IDA PMID:21874017; 9 more
- Trp53: involved in, IMP PMID:19749791; IMP PMID:23629966; IDA PMID:24051492; ISO; 1 more
- Suv39h2: involved in, IMP PMID:24413057; IEA
- Maged1: involved in, IMP PMID:19268530
- Grem1: involved in, IMP PMID:17522159
- Rbpj: acts upstream of or within, IDA PMID:9111338 | involved in, IEA; ISO
- Cbfa2t2: acts upstream of or within, IDA PMID:16227606 | involved in, IEA; IBA; ISO
- Mdfic: involved in, IDA PMID:15465018; IBA
- Ncor1: acts upstream of or within, IMP PMID:15681609; IDA PMID:15695367 | involved in, IMP PMID:24794873; ISO
- Chd3: involved in, NAS PMID:22560079
- Foxp3: acts upstream of or within, IDA PMID:15100250; IDA PMID:15790681 | involved in, ISS; IEA; ISO
- Parp1: involved in, IDA (part of negative regulation of adipose tissue development) PMID:32822587
- Pias3: acts upstream of or within, IDA PMID:17442941
- Twist2: involved in, IDA PMID:7589808
- Sox18: acts upstream of or within, IDA PMID:18931657
- Zfp318: involved in, IDA PMID:16446156; IBA
- Zmynd15: acts upstream of or within, IDA PMID:20675388 | involved in, IEA; IBA
- Fabp4: acts upstream of or within, IMP PMID:15684432
- Lhx1: involved in, IMP PMID:17610272
- Sox9: acts upstream of or within, IDA PMID:12782625; IDA PMID:15778499 | involved in, IMP PMID:21212101; IEA; ISO
- Mecom: involved in, IDA PMID:18619962; IEA; ISO
- Wt1 (WT1 transcription factor): involved in, IDA PMID:8530339; ISS; ISO; ISS PMID:14701728; 1 more
- Pax5 (paired box 5): involved in, TAS PMID:11799127
- Zp3: involved in, IDA PMID:18667753
- Sox5: acts upstream of or within, IDA PMID:17084361
- Nr1i3: acts upstream of or within, IDA PMID:11891224
- Chd4: involved in, NAS PMID:22560079
- Twist1: involved in, IDA PMID:14645221; IEA; ISO
- Flcn: involved in, IMP (has input Gpnmb) PMID:21209915
- Kat6a (K(lysine) acetyltransferase 6A): acts upstream of or within, IMP PMID:22921202 | involved in, ISS; ISO
- Irak1: involved in, IMP PMID:19752193
- Mecp2: acts upstream of or within, IMP PMID:17108082; IDA PMID:18511691 | involved in, ISO; IEA
- Sin3a: involved in, IDA PMID:10734093; IDA PMID:7889570
- Nfkb1: acts upstream of or within, IDA PMID:14568984
- Six5: involved in, IDA PMID:20696153
- Scmh1: involved in, NAS PMID:10653359; IBA
- Setdb2: involved in, ISS; IEA
- Zbed6: involved in, IMP PMID:20016685; IMP PMID:20134481
- Ctbp1: involved in, IDA PMID:18483224
- Hdac7: acts upstream of or within, IDA PMID:16260608 | involved in, TAS PMID:12711221
- Skor1: acts upstream of or within, IDA PMID:15528197
- Tbx20: acts upstream of or within, IDA PMID:14978031; IDA PMID:15843407 | involved in, IMP PMID:15843409
- Hesx1: acts upstream of or within, IDA PMID:17931718
- Ovol2: acts upstream of or within, IDA PMID:15225875
- Rcor1: involved in, IBA; IEA; ISO
- Pparg: acts upstream of or within, IMP PMID:15681609 | involved in, IDA PMID:16127449
- Gon4l: involved in, IDA PMID:21454521
- Nr0b2: involved in, IMP PMID:25212631; ISO; IEA
- Pwp1: acts upstream of or within, IDA PMID:25335925; IMP PMID:25335925
- Nr1i2: acts upstream of or within, ISO PMID:11891224
- Fzd1: acts upstream of or within, IMP PMID:16936075
- C1d: acts upstream of or within, IDA PMID:9405624
- Cbx1: acts upstream of or within, IDA PMID:10562550 | involved in, IEA
- Cmtm2a: acts upstream of or within, IDA PMID:14576337
- Mta1: involved in, NAS PMID:22560079
- Zfp819: acts upstream of or within, IDA PMID:25827285
- Basp1: involved in, ISS; IBA; IEA; ISO; 1 more
- Thra: acts upstream of or within, IDA PMID:11641275; IDA PMID:15062575; IDA PMID:15322135 | involved in, IEA; ISO
- Cbx5: acts upstream of or within, IDA PMID:10562550 | involved in, IEA; ISO
- Foxp1: acts upstream of or within, IDA PMID:11358962 | involved in, ISO
- Spindoc: involved in, IDA PMID:29061846; IBA; IEA; ISO
- Hes7 (hes family bHLH transcription factor 7): acts upstream of or within, IDA PMID:12783854 | involved in, IDA PMID:18775957
- Foxf2: acts upstream of or within, IDA PMID:9676429
- Tbx21: involved in, IMP PMID:15662016; IMP PMID:23616576; IEA
- Sp3: involved in, IDA PMID:17130167; ISO; IEA
- Igf1r: acts upstream of or within, IMP PMID:23906066
- Rcor2: acts upstream of or within, IDA PMID:10734093 | involved in, IBA; ISO; IEA
- Zscan10: involved in, IMP PMID:19740739; IEA
- Dnajb6: acts upstream of or within, IDA PMID:16260608
- Vdr (vitamin D (1,25-dihydroxyvitamin D3) receptor): acts upstream of or within, ISO PMID:11891224
- Tbx3: acts upstream of or within, IDA PMID:11748239; IMP (negatively regulates DNA-templated transcription; has input Smpx) PMID:17473172; IMP (negatively regulates DNA-templated transcription; has input Gja1) PMID:17473172; IMP (negatively regulates DNA-templated transcription; has input Gja5) PMID:17473172; 2 more | involved in, ISS; IEA; ISO
- Crem: involved in, IDA PMID:23443664
- Nr0b1: acts upstream of or within, IDA PMID:15062575 | involved in, IDA PMID:23508100; IDA PMID:27601327; IEA; ISO
- Gmnn: involved in, IDA PMID:16924111; IBA; IEA; ISO
- Mybbp1a: acts upstream of or within, IDA PMID:14744933 | involved in, IDA PMID:19129230
- Spen: acts upstream of or within, IDA PMID:10451362; IDA PMID:15778499 | involved in, ISO
- Hdac4: acts upstream of or within, IMP PMID:14576337; IDA PMID:16260608
- Gatad2b: involved in, NAS PMID:22560079
- Tbx2: acts upstream of or within, IDA PMID:11748239; IDA PMID:15843407 | involved in, IEA; ISO
- Prmt2: involved in, IDA PMID:16616919; ISO
- Prox1: involved in, IDA PMID:23723244; IEA; ISO
- Sirt1: acts upstream of or within, IDA PMID:15381699 | involved in, IBA; IEA; ISO
- Bclaf1: acts upstream of or within, ISO
- Mta3: involved in, NAS PMID:22560079; ISO
- Sfpq: involved in, IMP PMID:21680841; IDA PMID:22966205
- Ciita: acts upstream of or within, IMP PMID:15100295 | involved in, IEA
- Wwp2: involved in, IDA PMID:15047715
- Dnmt1: acts upstream of or within, IMP (negatively regulates DNA-templated transcription; has input Kcnq1ot1) PMID:17245608
- Phf12: involved in, IEA; ISS; ISO
- Prdm16: involved in, IDA PMID:18483224; ISS; IEA; ISO
- Pou3f3: involved in, IDA PMID:11997177
- Ahr: involved in, IDA PMID:20106950
- Klf10 (Kruppel-like transcription factor 10): involved in, IDA PMID:20070857
- Runx1t1: involved in, IEA; ISS; IBA; ISO
- Nr1d2: involved in, IMP PMID:15623503; IMP PMID:19682428; IDA PMID:23221024; IMP PMID:29723273; 2 more
- Pspc1: involved in, IDA PMID:22966205
- Per1: involved in, IDA PMID:12397359; IDA PMID:18316400; IDA PMID:9856465
- Myf6: acts upstream of or within, IMP PMID:7797078
- Smyd1: acts upstream of or within, IDA PMID:11923873 | involved in, IBA
- Ehmt1: involved in, IMP PMID:21131967; IEA
- Bhlhe40: acts upstream of or within, IDA PMID:12297495 | involved in, IMP PMID:30012868; IEA; ISO
- Mesp1: involved in, IDA PMID:18593560
- Cry1: involved in, IDA PMID:12738229; IDA PMID:17310242; IDA PMID:18316400; IDA PMID:19605937; 11 more
- Id3: involved in, IDA PMID:19217292; IEA; ISO
- Nrg1: acts upstream of or within, ISO PMID:15073182
- Atoh8: involved in, IDA PMID:18560595; IDA PMID:23938248
- Six4: involved in, IDA PMID:15955062; IDA PMID:20696153
- Bhlhe22: acts upstream of or within, IDA PMID:12213201; IMP PMID:22284184
- Nfil3: involved in, IDA PMID:30555544; IEA
- Notch1: involved in, IDA PMID:16025100; IMP (has input Bmp2; has input Spp1) PMID:19695258
- Plcb1: involved in, IDA PMID:12031797; IDA PMID:17022104
- Ifng: involved in, IDA PMID:23629966; ISO
- Zfp568: involved in, IDA PMID:27658112
- Cebpb: acts upstream of or within, IDA PMID:15175325
- Relb: involved in, IDA PMID:22894897
- Jarid2: acts upstream of or within, IDA PMID:12890668
- Foxl2: acts upstream of or within, IMP (has input Cyp26b1) PMID:21757499 | involved in, IEA; ISO
- Nkx2-1: involved in, IDA PMID:22356123
- Eid2b: involved in, IBA; IEA; ISO
- Zbtb18: involved in, IDA PMID:20059953
- Tcf7l1 (transcription factor 7 like 1 (T cell specific, HMG box)): acts upstream of or within, IDA PMID:16894029
- Nr1h3: acts upstream of or within, IMP PMID:12815040
- Runx1: involved in, IDA PMID:17377532
- Trim66: acts upstream of or within, IDA PMID:15322135 | involved in, IBA
- Hr: acts upstream of or within, IDA PMID:11641275 | involved in, ISO
- Pou2f1: acts upstream of or within, ISO PMID:11891224 | involved in, ISO
- Zfp488: acts upstream of or within, IDA PMID:16908628
- Hdac1: acts upstream of or within, IDA PMID:9271381 | involved in, IDA PMID:21960634; NAS PMID:22560079; IEA; ISO
- Foxd1: involved in, IMP PMID:15634693
- Heyl: involved in, IMP PMID:16199874; IMP PMID:19631204; IEA; ISO
- Msx2: involved in, IDA PMID:15383550
- Dmbx1: involved in, IDA PMID:12055180; IDA PMID:15890343
- Per2: involved in, IDA PMID:12738229; IDA PMID:17310242; IDA PMID:19605937; IDA PMID:20840750; 3 more
- Hand1: acts upstream of or within, IDA PMID:19144722
- Rest: acts upstream of or within, IDA PMID:15240883 | involved in, IDA PMID:17130167; IMP PMID:21884984; IBA; ISO; 1 more
- Trim6: involved in, IDA (has input Myc; occurs in embryonic stem cell) PMID:22328504
- Pitx1: involved in, IMP PMID:21300782
- Ncor2: acts upstream of or within, IDA PMID:15681609; IMP PMID:15870285 | involved in, ISO
- Klf11: involved in, IDA PMID:14697507
- Ferd3l: involved in, IMP PMID:12217327
- Prdm8: acts upstream of or within, IDA PMID:19646955; IMP PMID:22284184
- Psmc5: acts upstream of or within, IDA PMID:9173976
- Mlxipl: involved in, IDA PMID:11230181
- Insm2: acts upstream of or within, ISS PMID:11221845
- Tbl1xr1: acts upstream of or within, IMP PMID:14980219
- Zfp703: involved in, IDA PMID:21317240; IBA; IEA; ISO
- Hexim1: acts upstream of or within, IDA PMID:12119119
- Trim28: acts upstream of or within, IDA PMID:10562550 | involved in, IMP PMID:21518874; IBA; IEA; ISO
- Cic: involved in, IMP PMID:28288114
- Zfp423: acts upstream of or within, IMP (occurs in cerebellar granule cell precursor; has input Tulp3) PMID:27727273; ISO (occurs in cerebellar granule cell precursor; has input Tulp3) PMID:27727273 | involved in, IBA; ISO; IEA
- Kdm5c: involved in, IDA PMID:21960634
- Mbd3: involved in, NAS PMID:22560079
- Thrb: acts upstream of or within, IDA PMID:15062575
- Irx6: acts upstream of or within, IDA (has input Vsx1) PMID:23172916; IDA (has input Tacr3) PMID:23172916
- Bend5: involved in, IEA; IBA; ISO
- Trim11: involved in, IDA PMID:18628401
- Ccdc85b: involved in, IDA PMID:15644333; IBA; IEA; ISO
- Wnt4: involved in, IDA PMID:12949260; IMP PMID:19301398; IEA; ISO; 1 more
- Pasd1: involved in, IBA; ISO

Genes annotated directly: involved in, ISS; ISO (19):
Birc5, Brms1, Hmbox1, Hmga1, Hmga2, Hnrnpk, Hspa8, Kat6b, Pax2, Prdm11, Rbfox2, Rorb, Tfdp2, Tnp1, Tshz3, Xrcc6, Zfp746, Zfp827, Zgpat

Genes annotated directly: involved in, IEA; ISO (79):
- Arid4a (AT-rich interaction domain 4A)
- Ascl1 (achaete-scute family bHLH transcription factor 1)
- Atp8b1 (ATPase, class I, type 8B, member 1)
- Bcl3 (B cell leukemia/lymphoma 3)
- Bcl6 (B cell leukemia/lymphoma 6)
- Bcor (BCL6 interacting corepressor)
- Bmp2 (bone morphogenetic protein 2)
- Bmp4 (bone morphogenetic protein 4)
- Bmp7 (bone morphogenetic protein 7)
- Brca1 (breast cancer 1, early onset)
- Btaf1 (B-TFIID TATA-box binding protein associated factor 1)
- Calr (calreticulin)
- Cbx4 (chromobox 4)
- Cby1 (chibby family member 1, beta catenin antagonist)
- Cd38 (CD38 antigen)
- Cdk5 (cyclin dependent kinase 5)
- Cdk5r1 (cyclin dependent kinase 5, regulatory subunit 1)
- Cenpf (centromere protein F)
- Cnot7 (CCR4-NOT transcription complex, subunit 7)
- Commd7 (COMM domain containing 7)
- Csf2 (colony stimulating factor 2 (granulocyte-macrophage))
- Ctcf (CCCTC-binding factor)
- Dach1 (dachshund family transcription factor 1)
- Deaf1 (DEAF1, transcription factor)
- Dkk3 (dickkopf WNT signaling pathway inhibitor 3)
- E2f1 (E2F transcription factor 1)
- Epc1 (enhancer of polycomb homolog 1)
- Ern2 (endoplasmic reticulum to nucleus signalling 2)
- Foxg1 (forkhead box G1)
- Foxn3 (forkhead box N3)
- Gata6 (GATA binding protein 6)
- Hdac10 (histone deacetylase 10)
- Hdac3 (histone deacetylase 3)
- Hexim2 (hexamethylene bis-acetamide inducible 2)
- Hmgb2 (high mobility group box 2)
- Hoxa7 (homeobox A7)
- Id4 (inhibitor of DNA binding 4)
- Ilf3 (interleukin enhancer binding factor 3)
- Ing4 (inhibitor of growth family, member 4)
- Jun (Jun proto-oncogene, AP-1 transcription factor subunit)
- Kat5 (K(lysine) acetyltransferase 5)
- Kat8 (K(lysine) acetyltransferase 8)
- Kdm4a (lysine (K)-specific demethylase 4A)
- Ldb1 (LIM domain binding 1)
- Men1 (multiple endocrine neoplasia 1)
- Myb (Myb proto-oncogene, transcription factor)
- Niban2 (niban apoptosis regulator 2)
- Nr3c1 (nuclear receptor subfamily 3, group C, member 1)
- Pax9 (paired box 9)
- Pbxip1 (pre B cell leukemia transcription factor interacting protein 1)
- Pcgf6 (polycomb group ring finger 6)
- Pex14 (peroxisomal biogenesis factor 14)
- Pfdn5 (prefoldin 5)
- Phb1 (prohibitin 1)
- Prickle1 (prickle planar cell polarity protein 1)
- Qars1 (glutaminyl-tRNA synthetase 1)
- Rela (Rela proto-oncogene, NFKB subunit)
- Rrp8 (ribosomal RNA processing 8)
- Rsf1 (remodeling and spacing factor 1)
- Sfrp1 (secreted frizzled-related protein 1)
- Sfrp2 (secreted frizzled-related protein 2)
- Shc1 (src homology 2 domain-containing transforming protein C1)
- Smad2 (SMAD family member 2)
- Smad4 (SMAD family member 4)
- Snx6 (sorting nexin 6)
- Sox13 (SRY (sex determining region Y)-box 13)
- Sox7 (SRY (sex determining region Y)-box 7)
- Taf7 (TATA-box binding protein associated factor 7)
- Tbr1 (T-box brain transcription factor 1)
- Thap7 (THAP domain containing 7)
- Tnf (tumor necrosis factor)
- Traf6 (TNF receptor-associated factor 6)
- Trp63 (transformation related protein 63)
- Ube2i (ubiquitin-conjugating enzyme E2I)
- Wnt5a (WNT family member 5A)
- Ywhaq (tyrosine 3-monooxygenase/tryptophan 5-monooxygenase activation protein theta)
- Zbtb4 (zinc finger and BTB domain containing 4)
- Zfp148 (zinc finger protein 148)
- Zfp24 (zinc finger protein 24)

Genes annotated directly: involved in, ISS (11):
Mup5 Lhx9 Zkscan3 Isl1 Xcl1 Sox14 Mup3 Mup4 Ripply1 Mup2 Mup11

Genes annotated directly: involved in, ISO (47):
Tfap2a Zfp382 Mlx Pou3f1 Adipoq Akirin2 Tfap4 Lims1 Ifi207 Zfp777 Elf2 Nr1h2 Zbtb38 Dnmt3b Calca Ar Dusp5 Tle2 Eno1 Rfc1 Pdgfb Zfp438 Sp100 Zfp397 Csprs
Uba3 Smarca2 Tbx22 Gfi1 Nkrf Creb3l1 Sumo1 Zfp174 Zfp217 Esx1 Tcf7l2 Foxm1 Rpl11 Nfic Cdkn1c Il4 Tle1 Strn3 Cdkn1b Kmt5a Ptprk Hes3

Genes annotated directly: involved in, ISO; IEA (13):
- Cdkn2a (cyclin dependent kinase inhibitor 2A)
- Ddx20 (DEAD box helicase 20)
- Foxe1 (forkhead box E1)
- Hes2 (hes family bHLH transcription factor 2)
- Hsf4 (heat shock transcription factor 4)
- Mdm2 (MDM2 proto-oncogene)
- Pax4 (paired box 4)
- Pdx1 (pancreatic and duodenal homeobox 1)
- Rasd1 (RAS, dexamethasone-induced 1)
- Smarca4 (SWI/SNF related, matrix associated, actin dependent regulator of chromatin, subfamily a, member 4)
- Smarcc2 (SWI/SNF related BAF chromatin remodeling complex subunit C2)
- Sox10 (SRY (sex determining region Y)-box 10)
- Ywhab (tyrosine 3-monooxygenase/tryptophan 5-monooxygenase activation protein, beta polypeptide)

Genes annotated directly: involved in, IEA (100):
Ark2n, Asah1, Bend6, Bptf, Casp8ap2, Ccar1, Cdyl, Cdyl2, Cys1, Ddx54, Dhrs7b, Dmap1, Ehmt2, Elk4, Gm16367, Hsbp1, Hsbp1l1, Hsf5, Nab1, Nab2, Nelfb, Nelfcd, Npat, Nsd1, Nsd2,
Oog1, Oog2, Oog3, Oog4, Parp10, Parp14, Phf24, Pias2, Pphln1, Pramel1, Pramel11, Pramel12, Pramel13, Pramel14, Pramel15, Pramel16, Pramel17, Pramel18, Pramel19, Pramel20, Pramel21, Pramel22, Pramel23, Pramel24, Pramel25,
Pramel26, Pramel27, Pramel28, Pramel29, Pramel30, Pramel31, Pramel32, Pramel33, Pramel34, Pramel35, Pramel38, Pramel40, Pramel41, Pramel42, Pramel43, Pramel44, Pramel45, Pramel46, Pramel47, Pramel48, Pramel5, Pramel51, Pramel53, Pramel6, Pramel7,
Rbbp8, Rere, Riox2, Ruvbl2, Scai, Set, Setdb1, Setmar, Tle3, Tle7, Tob1, Tob2, Zbtb32, Zc3h4, Zc3h6, Zfp418, Zfp457, Zfp458, Zfp473, Zfp551, Zfp759, Zfp948, Zfp982, Zmynd11, Zmynd8

Genes annotated directly: involved in, IBA (26):
- Mdfi (MyoD family inhibitor)
- Phc3 (polyhomeotic 3)
- Smyd3 (SET and MYND domain containing 3)
- Ajuba (ajuba LIM protein)
- Dnmt3l (DNA methyltransferase 3-like)
- Trerf1 (transcriptional regulating factor 1)
- Samd7 (sterile alpha motif domain containing 7)
- Ezh1 (enhancer of zeste 1 polycomb repressive complex 2 subunit)
- Dnmt3a (DNA methyltransferase 3A)
- Smyd2 (SET and MYND domain containing 2)
- Phc1 (polyhomeotic 1)
- Samd11 (sterile alpha motif domain containing 11)
- Mideas (mitotic deacetylase associated SANT domain protein)
- Phc2 (polyhomeotic 2)
- Zfta (zinc finger translocation associated)
- Kctd15 (potassium channel tetramerisation domain containing 15)
- Rcor3 (REST corepressor 3)
- Scml2 (Scm polycomb group protein like 2)
- Zfp503 (zinc finger protein 503)
- Wtip (WT1 interacting protein)
- Eid2 (EP300 interacting inhibitor of differentiation 2)
- Mbtd1 (mbt domain containing 1)
- Sfmbt2 (Scm-like with four mbt domains 2)
- L3mbtl2 (L3MBTL2 polycomb repressive complex 1 subunit)
- L3mbtl4 (L3MBTL4 histone methyl-lysine binding protein)
- Scml4 (Scm polycomb group protein like 4)

Genes annotated directly: involved in, ISS; IEA; ISO (52):
- Ccar2 (cell cycle activator and apoptosis regulator 2)
- Prmt6 (protein arginine N-methyltransferase 6)
- Pias4 (protein inhibitor of activated STAT 4)
- Lancl2 (LanC (bacterial lantibiotic synthetase component C)-like 2)
- Tceal7 (transcription elongation factor A (SII)-like 7)
- Ndufa13 (NADH:ubiquinone oxidoreductase subunit A13)
- Pml (promyelocytic leukemia)
- Hnf4a (hepatic nuclear factor 4, alpha)
- Nacc1 (nucleus accumbens associated 1, BEN and BTB (POZ) domain containing)
- Brd7 (bromodomain containing 7)
- Hinfp (histone H4 transcription factor)
- Elf3 (E74-like factor 3)
- Zbtb33 (zinc finger and BTB domain containing 33)
- Loxl3 (lysyl oxidase-like 3)
- Nkx3-1 (NK3 homeobox 1)
- Cryab (crystallin, alpha B)
- Zbtb14 (zinc finger and BTB domain containing 14)
- Yaf2 (YY1 associated factor 2)
- Zhx1 (zinc fingers and homeoboxes 1)
- Tgfb1 (transforming growth factor, beta 1)
- Trib3 (tribbles pseudokinase 3)
- Nacc2 (nucleus accumbens associated 2, BEN and BTB (POZ) domain containing)
- Gata3 (GATA binding protein 3)
- Tmprss6 (transmembrane serine protease 6)
- Zfp281 (zinc finger protein 281)
- Zmym2 (zinc finger, MYM-type 2)
- Zhx3 (zinc fingers and homeoboxes 3)
- Bap1 (Brca1 associated protein 1)
- Hnrnpl (heterogeneous nuclear ribonucleoprotein L)
- Gas6 (growth arrest specific 6)
- Zfp219 (zinc finger protein 219)
- Rps6ka5 (ribosomal protein S6 kinase A5)
- Actrt1 (actin-related protein T1)
- Lbh (limb-bud and heart)
- Xrcc5 (X-ray repair complementing 5)
- Sirt2 (sirtuin 2)
- Ppm1f (protein phosphatase 1F (PP2C domain containing))
- Atf5 (activating transcription factor 5)
- Prdm5 (PR domain containing 5)
- Loxl2 (lysyl oxidase-like 2)
- Zfp12 (zinc finger protein 12)
- Atxn1 (ataxin 1)
- Ereg (epiregulin)
- Dab2ip (disabled 2 interacting protein)
- Rfx3 (regulatory factor X, 3 (influences HLA class II expression))
- Timeless (timeless circadian clock 1)
- Crebzf (CREB/ATF bZIP transcription factor)
- Gzf1 (GDNF-inducible zinc finger protein 1)
- Zhx2 (zinc fingers and homeoboxes 2)
- Tfap2b (transcription factor AP-2 beta)
- Gclc (glutamate-cysteine ligase, catalytic subunit)
- Atf7ip (activating transcription factor 7 interacting protein)

Genes annotated directly: involved in, ISS; IBA; IEA; ISO (7):
- Sfmbt1 (Scm-like with four mbt domains 1)
- Limd1 (LIM domains containing 1)
- Ezh2 (enhancer of zeste 2 polycomb repressive complex 2 subunit)
- Zfp639 (zinc finger protein 639)
- Nkap (NFKB activating protein)
- Kdm8 (lysine (K)-specific demethylase 8)
- Eid1 (EP300 interacting inhibitor of differentiation 1)

Genes annotated directly: involved in, ISS; IBA; ISO (4):
- Bahd1 (bromo adjacent homology domain containing 1)
- Depdc1a (DEP domain containing 1a)
- Kctd1 (potassium channel tetramerisation domain containing 1)
- L3mbtl1 (L3MBTL1 histone methyl-lysine binding protein)

Shown not to apply (1):
- Rbm15b (RNA binding motif protein 15B): involved in, ISS

Complexes and other annotated entities (2):
- MBD3/NuRD nucleosome remodeling and deacetylase complex: involved in, NAS PMID:22560079
- Cry2-Per2 complex: involved in, IDA PMID:20840750
